Organism: Homo sapiens
Source: Enrichr library MAGMA Drugs and Diseases
Set type: genes mapped to variants associated with a trait
Resource: https://github.com/nybell/drugsets/tree/main/DATA/GENESETS

Genes (40):
ABCB1, ABCG2, ARSA, ATAD5, ATXN2, BAX, BCL2, BLM, BRCA1, CBX1, CYP3A4, DNMT1, EHMT2, FEN1, GALNT14, HTT, KDM4A, MAPK1, MBNL1, MPHOSPH8, NFKB1, NSD2, PIM1, POLH, POLI,
POLK, RACGAP1, RAD52, RECQL, RGS4, RPSA, SLCO1B1, SMAD3, THPO, TOP2A, TOP2B, TP53, UGT1A5, WRN, YES1

Set: Mitoxantrone
